organic cyclic compound biosynthetic process (GO:1901362)
Danio rerio, FishEnrichr library GO Biological Process 2018

Set type: genes annotated to a Gene Ontology biological process

Genes (14):
hsd3b1, srd5a1, hsd3b2, mocs2, lias, cyp11a1.2, gphna, mbip, hsd17b3, star, gphnb, mocs3, LOC100331467, fdx1b
